erythroblastosis
Mus musculus, Mouse Genome Informatics, Mammalian Phenotype annotations of single-gene genotypes

presence of erythroblasts in great number in the blood

Identifier: MP:0005096
Parent terms: is a increased erythroblast number

Genes whose perturbation gives this phenotype (6):
- Ank1 (ankyrin 1, erythroid): Ank1<M1Wlst>/Ank1<M1Wlst> PMID:21193012
- Cd59b (CD59b antigen): Cd59b<tm1Jha>/Cd59b<tm1Jha> PMID:12594949
- Klf1 (Kruppel-like transcription factor 1 (erythroid)): Klf1<tm1Nimr>/Klf1<tm1Nimr> PMID:7753194
- Pdgfb (platelet derived growth factor subunit B): Pdgfb<tm1Cbet>/Pdgfb<tm1Cbet> PMID:7958863
- Spta1 (spectrin alpha, erythrocytic 1): Spta1<sph-ha>/Spta1<sph-ha>; Spta1<sph-2Bc>/Spta1<sph-2Bc> PMID:6841965
- Ttc7 (tetratricopeptide repeat domain 7): Ttc7<hea>/Ttc7<hea> PMID:6678340; Ttc7<hea>/Ttc7<hea> PMID:15155459
